Disease: Stickler syndrome type 2
Species: Homo sapiens
Database: Orphanet rare diseases and associated genes
Identifier: ORPHA:90654
Parent terms: is a Stickler syndrome; is a Musculoskeletal disease with cataract; is a Type 11 collagen-related bone disorder

Associated genes (2):
- COL11A1 (collagen type XI alpha 1 chain): disease-causing germline mutation(s)
- BMP4 (bone morphogenetic protein 4): disease-causing germline mutation(s), PMID:30568244
